Organism: Homo sapiens
Source: Enrichr library DSigDB
Set type: genes related to a drug: targets, kinase assay hits, perturbation signatures and literature links
Resource: http://tanlab.ucdenver.edu/DSigDB/DSigDBv1.0/

Genes (27):
- CYP2C19 (cytochrome P450 family 2 subfamily C member 19)
- UGT2B15 (UDP glucuronosyltransferase family 2 member B15)
- CYP2D6 (cytochrome P450 family 2 subfamily D member 6 (gene/pseudogene))
- UGT1A8 (UDP glucuronosyltransferase family 1 member A8)
- CXCL8 (C-X-C motif chemokine ligand 8)
- CYP1A2 (cytochrome P450 family 1 subfamily A member 2)
- CASP1 (caspase 1)
- CYP1B1 (cytochrome P450 family 1 subfamily B member 1)
- EPAS1 (endothelial PAS domain protein 1)
- IL6 (interleukin 6)
- HIF1A (hypoxia inducible factor 1 subunit alpha)
- ATAD5 (ATPase family AAA domain containing 5)
- UGT1A9 (UDP glucuronosyltransferase family 1 member A9)
- UGT1A10 (UDP glucuronosyltransferase family 1 member A10)
- CFTR (CF transmembrane conductance regulator)
- IL1B (interleukin 1 beta)
- TDP1 (tyrosyl-DNA phosphodiesterase 1)
- GSTP1 (glutathione S-transferase pi 1)
- CYP2C9 (cytochrome P450 family 2 subfamily C member 9)
- CYP1A1 (cytochrome P450 family 1 subfamily A member 1)
- UGT1A1 (UDP glucuronosyltransferase family 1 member A1)
- RELA (RELA proto-oncogene, NF-kB subunit)
- ABCC1 (ATP binding cassette subfamily C member 1 (ABCC1 blood group))
- UGT1A7 (UDP glucuronosyltransferase family 1 member A7)
- CYP3A4 (cytochrome P450 family 3 subfamily A member 4)
- NFKBIA (NFKB inhibitor alpha)
- TNF (tumor necrosis factor)

Set: Galangin CTD 00001740
